# NRBP2 (nuclear receptor binding protein 2)

Organism: Homo sapiens
Source: KEA3, HIPPIE library
Content: binding partners from HIPPIE

Interacting proteins (6):
IL16, NEDD1, PDK1, PHF19, RAP1B, TSC22D4
